# Granulosa cell, Ovary

Organism: Mus musculus
Source: CellMarker 2.0
Tissue: Ovary
Condition: normal

Marker genes (6):
- Kitl (kit ligand): experiment (PMID 33754040)
- Camta1 (calmodulin binding transcription activator 1): experiment (PMID 19539053)
- Amhr2 (anti-Mullerian hormone type 2 receptor): experiment (PMID 33754040)
- Fst (follistatin): experiment (PMID 33754040)
- Amh (anti-Mullerian hormone): experiment (PMID 34715637)
- Foxl12: experiment (PMID 34715637)

Cell Ontology: CL:0000501
Papers: Identification of novel oocyte and granulosa cell markers. Gene expression patterns : GEP 2009 (PMID 19539053) | Single-cell transcriptome dissection of the toxic impact of Di (16-ethylhexyl) phthalate on primordial follicle assembly. Theranostics 2021 (PMID 33754040) | Generation of offspring-producing 3D ovarian organoids derived from female germline stem cells and their application in toxicological detection. Biomaterials 2021 (PMID 34715637)
